PBX2 (PBX homeobox 2)
Homo sapiens, ChEA3 tissue library, muscle

Content: genes co-expressed with the factor in samples of this tissue

Co-expressed genes (300):
VANGL2, SMO, MEX3A, PHC1, RNF44, BCL9, SSBP3, MACROH2A2, SALL2, MGAT3, SYNGAP1, ZCCHC3, NINL, ISYNA1, PATZ1, ZBTB12, CPSF1, ADGRL1, WDR6, ZMYM3, NLGN3, IGSF3, HNRNPA0, SHC2, SOX12,
DMRTC1B, ZNF711, PRRC2B, PTPRD, DCAF7, PRDM11, FBN3, FOXP4, TEAD3, HAPLN4, DMRTC1, ARID1A, BMF, LDB1, NYNRIN, CCDC183, EFNB3, IGF2BP1, NISCH, ZNF467, NXPH2, TGIF2, CPXM1, ZNF512B, KLHDC8B,
ATXN7L3B, PTH1R, COL18A1, HAND1, SLC25A6, ELFN1, PNMA3, ANP32A, TSPAN18, TEAD2, DIPK1B, HIC2, F7, CBX2, GNAS, PHF24, MDFI, ATXN7L3, TMEM125, STRN4, PRRC2A, PYGO2, TRIM24, TMEM185A, JPH3,
LINGO1, KHDRBS1, ITM2C, LRFN1, DDR1, HNRNPUL1, DVL3, CDC42BPG, CENPVL1, RP11-141O19.1, QPRT, MARCKSL1, PI4KAP2, GABBR1, ERBB2, GATA4, COL4A6, LLGL1, MTA1, DCHS1, PAK4, CERS4, EPOR, MAGED2, CACFD1,
OGDHL, EFNA1, EMILIN2, FIGNL2, PHF21B, KIF26B, PLCG1, LPAR2, RAI1, TIA1, EFNA2, MYRF, H3-3A, KCTD15, ZC4H2, CIRBP, JUP, ACVR1B, MEIS3P2, SPINDOC, SMIM10L2A, SLC25A29, NAA40, PRKCZ, GCK,
ZNF618, LRRC4B, PLEKHG4B, CCDC8, SREBF2, SEPTIN5, DSC2, CGNL1, TNRC18, MDK, KNDC1, SIX5, KIF26A, ARID3A, FREM1, C1orf226, SIPA1L2, FGD1, BCRP3, ARMCX6, TMEM141, FXYD6, STK26, EBF4, TDRP,
BAZ2A, PAQR6, RTL5, AKIRIN1, ZFP36L1, MATCAP1, FGFR3, EMID1, HIP1, DSG2, ZBTB5, RHOT2, SPSB4, USP11, COQ8B, CRAMP1, RAP2C, PLAGL2, LRATD2, CMTM4, PPP1R13B, COL4A5, PCDHAC2, FBXL19, FAM171A1,
EDNRA, TRIM28, KHNYN, ADGRB2, SMARCA1, GOLGA2P7, LARP1, KHSRP, VASH1, C16orf96, NME4, CHD4, NIPSNAP1, SORD, DLG3, SPTBN2, LLGL2, INTS6L, ASXL1, EZR, ADNP, LGI2, ILF3, CMTM3, ATXN2L,
RNF224, LSM14A, NOL4L, CCNJL, AHCY, PCDHA11, NONO, DNAJC6, PCDHGB6, TUB, CIB2, MACROH2A1, LIMD2, ZNF48, VGLL4, SRC, HNRNPA1, B4GALNT4, PRKAR1B, SACK1H, ATP1A1, CTPS2, CYTH2, DCST2, RBPMS2,
SPPL3, GGA2, IGLON5, KCNMB4, BCORL1, PRMT6, TLE6, MAGEF1, CENPVL3, KCNN2, DVL2, CDH3, UNC5C, SMARCB1, CELSR1, PLPPR3, CHST10, TSEN54, LAPTM4B, ASPG, BEX4, KCNH2, LAMA5, ERF, ZNF219,
HDAC2, GPR37, SMIM10L2B, TBKBP1, SLC22A17, FLOT2, TLNRD1, TMEFF1, PDE6B, HNRNPK, PACS1, ARHGAP42, GPR143, SNRNP200, CACNA2D2, CAMSAP3, GID8, PLEKHG2, PPP1R26, BIK, PCDHB2, C20orf96, RPS6KA1, HMGN1, DTX3,
KCNC3, MKRN1, ZNF664, COL2A1, ACIN1, GATA5, ARHGEF17, AGER, ZSCAN1, HNRNPA3, HAND2, ZMIZ1, CLSTN3, CYFIP2, ARL5B, PNMA8A, OPRL1, BMP7, HOOK1, RCOR2, CLTRN, MSL1, NASP, BCAM, AGRN
